# dendrite extension

Organism: Homo sapiens
Source: Gene Ontology annotations
Aspect: biological process
Evidence codes: IBA biological aspect of ancestor; IDA direct assay; IEA electronic annotation; ISS sequence or structural similarity

Long distance growth of a single dendrite involved in cellular development.

Genes annotated directly (9):
- SH3GL2 (SH3 domain containing GRB2 like 2, endophilin A1): involved in, ISS; IEA
- CYFIP2 (cytoplasmic FMR1 interacting protein 2): involved in, IEA
- CDKL3 (cyclin dependent kinase like 3): involved in, IBA
- TMEM108 (transmembrane protein 108): involved in, ISS; IBA; IEA
- AUTS2 (activator of transcription and developmental regulator AUTS2): involved in, ISS
- LLPH (LLP homolog, long-term synaptic facilitation factor): involved in, ISS; IBA; IEA
- WASF1 (WASP family member 1): involved in, IEA
- SLC9A6 (solute carrier family 9 member A6): acts upstream of or within, IDA PMID:24035762
- CYFIP1 (cytoplasmic FMR1 interacting protein 1): involved in, IEA

Identifier: GO:0097484
Parent terms: is a neuron projection extension
